Organism: Sus scrofa
Source: TISSUES (Jensen lab), knowledge channel; confidence from 1 to 5
Aspect: BrendaTissueOBO

Genes annotated directly (1):
- LGALS4 (galectin 4): confidence 4, UniProtKB-RC

Term: tongue
A fleshy movable process of the floor of the mouths of most vertebrates that bears sensory end organs and small glands and functions especially in taking and swallowing food and in humans as a speech organ.
Identifier: BTO:0001385
Parent terms: is a sense organ; part of mouth
